Organism: Rattus norvegicus
Source: Gene Ontology annotations
Aspect: biological process
Evidence codes: IDA direct assay; ISS sequence or structural similarity

Genes annotated directly (2):
- Prkcd (protein kinase C, delta): involved in, IDA PMID:21696630
- Bard1 (BRCA1 associated RING domain 1): involved in, ISS

Further genes annotated to more specific terms (115):
- Pdgfb (platelet derived growth factor subunit B)
- Cnksr3 (Cnksr family member 3)
- Rap2b (RAP2B, member of RAS oncogene family)
- Jtb (jumping translocation breakpoint)
- Ceacam1 (CEA cell adhesion molecule 1)
- Cib1 (calcium and integrin binding 1)
- Ankle2 (ankyrin repeat and LEM domain containing 2)
- Arrb1 (arrestin, beta 1)
- Eif2ak3 (eukaryotic translation initiation factor 2 alpha kinase 3)
- Kctd20 (potassium channel tetramerization domain containing 20)
- Cdk5rap1 (CDK5RAP1 mitochondrial tRNA methylthiotransferase)
- Strada (STE20 related adaptor alpha)
- Rgs14 (regulator of G-protein signaling 14)
- Ppp2r5b (protein phosphatase 2, regulatory subunit B', beta)
- Fzd7 (frizzled class receptor 7)
- Ereg (epiregulin)
- Fgr (FGR proto-oncogene, Src family tyrosine kinase)
- Atg14 (autophagy related 14)
- Mapk8ip1 (mitogen-activated protein kinase 8 interacting protein 1)
- Emp2 (epithelial membrane protein 2)
- Epha7 (Eph receptor A7)
- Chp1 (calcineurin-like EF-hand protein 1)
- Dnaja1 (DnaJ heat shock protein family (Hsp40) member A1)
- Akap13 (A-kinase anchoring protein 13)
- Dnajc3 (DnaJ heat shock protein family (Hsp40) member C3)
- C3 (complement C3)
- Hdac3 (histone deacetylase 3)
- Nrp1 (neuropilin 1)
- Bdnf (brain-derived neurotrophic factor)
- C1qtnf9 (C1q and TNF related 9)
- Prkcz (protein kinase C, zeta)
- Ripk1 (receptor interacting serine/threonine kinase 1)
- Lep (leptin)
- Adcyap1 (adenylate cyclase activating polypeptide 1)
- Mad2l2 (mitotic arrest deficient 2 like 2)
- Ptpn2 (protein tyrosine phosphatase, non-receptor type 2)
- Dhx34 (DExH-box helicase 34)
- Hes1 (hes family bHLH transcription factor 1)
- Niban1 (niban apoptosis regulator 1)
- Csf1r (colony stimulating factor 1 receptor)
- Vegfa (vascular endothelial growth factor A)
- Pdcd4 (programmed cell death 4)
- Egf (epidermal growth factor)
- Ralbp1 (ralA binding protein 1)
- Rb1 (RB transcriptional corepressor 1)
- Adarb1 (adenosine deaminase, RNA-specific, B1)
- Fgf1 (fibroblast growth factor 1)
- Cacul1 (CDK2-associated, cullin domain 1)
- Ppia (peptidylprolyl isomerase A)
- Ngf (nerve growth factor)
- Trib3 (tribbles pseudokinase 3)
- Errfi1 (ERBB receptor feedback inhibitor 1)
- Adcy8 (adenylate cyclase 8)
- Ptprc (protein tyrosine phosphatase, receptor type, C)
- Hspb1 (heat shock protein family B (small) member 1)
- Dscam (DS cell adhesion molecule)
- Rhoa (ras homolog family member A)
- Gskip (GSK3B interacting protein)
- Lyn (LYN proto-oncogene, Src family tyrosine kinase)
- Srcin1 (SRC kinase signaling inhibitor 1)
- Cadm4 (cell adhesion molecule 4)
- Map3k7 (mitogen activated protein kinase kinase kinase 7)
- Thpol1 (thrombopoietin like 1)
- Irs1 (insulin receptor substrate 1)
- Crebl2 (cAMP responsive element binding protein-like 2)
- Reln (reelin)
- Kdr (kinase insert domain receptor)
- Wee2 (WEE2 oocyte meiosis inhibiting kinase)
- Ang (angiogenin)
- Cdk12 (cyclin-dependent kinase 12)
- Pard3 (par-3 family cell polarity regulator)
- Pdgfrb (platelet derived growth factor receptor beta)
- Rapgef2 (Rap guanine nucleotide exchange factor 2)
- Gas6 (growth arrest specific 6)
- Fer (FER tyrosine kinase)
- Ppial4d (peptidylprolyl isomerase A (cyclophilin A)-like 4D)
- Prr5l (proline rich 5 like)
- Rac1 (Rac family small GTPase 1)
- Sirt2 (sirtuin 2)
- Stk11 (serine/threonine kinase 11)
- Jak2 (Janus kinase 2)
- Zgpat (zinc finger CCCH-type and G-patch domain containing)
- Egfr (epidermal growth factor receptor)
- Il34 (interleukin 34)
- Nrg1 (neuregulin 1)
- Nherf1 (NHERF family PDZ scaffold protein 1)
- Hmga2 (high mobility group AT-hook 2)
- Pdcd10 (programmed cell death 10)
- Arl2bp (ARF like GTPase 2 binding protein)
- Areg (amphiregulin)
- Als2 (alsin Rho guanine nucleotide exchange factor ALS2)
- Erbb4 (erb-b2 receptor tyrosine kinase 4)
- Cdk5rap3 (CDK5 regulatory subunit associated protein 3)
- Gck (glucokinase)
- Apc (APC regulator of WNT signaling pathway)
- Mif (macrophage migration inhibitory factor)
- Grb10 (growth factor receptor bound protein 10)
- Grk1 (G protein-coupled receptor kinase 1)
- Ppp2ca (protein phosphatase 2 catalytic subunit alpha)
- Ptk2b (protein tyrosine kinase 2 beta)
- Dstyk (dual serine/threonine and tyrosine protein kinase)
- Mt3 (metallothionein 3)
- Rack1 (receptor for activated C kinase 1)
- Rap1a (RAP1A, member of RAS oncogene family)
- Glmn (glomulin, FKBP associated protein)
- Midn (midnolin)
- Psmd10 (proteasome 26S subunit, non-ATPase 10)
- Fndc1 (fibronectin type III domain containing 1)
- Thy1 (Thy-1 cell surface antigen)
- Tab2 (TGF-beta activated kinase 1/MAP3K7 binding protein 2)
- Fgd4 (FYVE, RhoGEF and PH domain containing 4)
- Insr (insulin receptor)
- Spdya (speedy/RINGO cell cycle regulator family member A)
- Thbs1 (thrombospondin 1)
- Sdcbp (syndecan binding protein)

GO term: regulation of phosphorylation
Any process that modulates the frequency, rate or extent of addition of phosphate groups into a molecule.
Identifier: GO:0042325
Parent terms: is a regulation of metabolic process
Regulates: regulates phosphorylation
Child terms with annotated genes: regulation of protein phosphorylation (90); negative regulation of phosphorylation (33); positive regulation of phosphorylation (80); regulation of kinase activity (59)
